Skeletal muscle cells in Muscle
Homo sapiens, Enrichr library Descartes Cell Types and Tissue 2021

Set type: marker genes of a cell type
Resource: https://descartes.brotmanbaty.org/bbi/human-gene-expression-during-development/

Genes (240):
GJD4, MYBPH, MYBPC1, CACNG6, CAPN3, MIR133A1, CAVIN4, ANKRD1, SLC24A2, TNNT2, HSPB2, ARHGAP36, WNT4, KLF5, GRM5-AS1, DDN, GPR37, UGT3A1, RNU4-70P, FHL1, ASB15, GJD2, TRIM55, LINC00457, PHKG1,
VMO1, SYNPO2L, RPRM, SGCG, PCAT7, MYL11, CXCL13, NEFM, KBTBD13, IL17B, PPP1R3C, LRRC38, TRIM54, SLC6A13, PPDPFL, TMEM182, TTC39A, ASB4, C1orf105, MLIP-AS1, PFKM, PACSIN3, VWA5A, METTL21C, STPG2-AS1,
KCNK17, LINC00578, SHISA2, KLHL41, PRR32, IGFL4, TPM2, SLC8A3, LGALS17A, INHBE, GADL1, CYP2J2, ITGB1BP2, NKX2-3, RD3, LTK, TNNI1, SYPL2, CA14, FGF6, DPYSL5, HOPX, MPP4, CA3, CAV3,
ENO3, SRPK3, SNAI3, CACNA1S, CLEC18B, PRKAG3, C14orf180, AK1, CCNB3, TPSG1, KCNQ4, ASB12, AGL, MB, PTGFR, LINC00570, FAM81B, HHATL, RPL7P3, JPH1, MYH2, KCNJ5-AS1, KLHL30, PVALB, UNC45B,
PLEKHG7, ATP2A1, NEB, HSPB6, CKMT2, PGAM2, KCNA7, NRAP, TCEAL7, C3orf52, DES, CLDN9, MAPK4, MYOM3, LRRC46, UFL1-AS1, CKM, CFL2, NMRK2, AGBL1, TMEM52, SMYD1, TNNC2, DUSP29, FGFRL1,
CACNG1, GSG1, FOLR1, ARX, MYOZ1, ACTC1, FBXO40, RPS7P8, FBP2, FAM230A, C7orf33, SPHKAP, SMTNL2, ASB5, DHRS7C, KLHL40, SLN, TNNT3, MYL4, PRKAA2, AGBL1-AS1, KRT80, PLAAT1, BIN1, C19orf81,
PPP1R27, TNNI2, MYADML2, MEG9, SLC5A1, MYL1, VAX2, LDHD, HJV, ACTN3, DNAJC5B, PIEZO1P2, XIRP1, CAMK2A, LCN8, SP5, CLDN10, PRSS56, MYPN, MAFA, MRLN, ASB10, TMEM38A, RAET1E, PRR16,
NOXO1, HSPB3, SMPX, MYOZ2, FER1L5, OBSCN, CMYA5, EEF1A2, TRIM7, PHOSPHO1, MIR490, CARNS1, LINC00382, TECRL, ATP1B4, MYL5, SNORD113, EPCIP, SPAG6, COL22A1, MIR296, PGPEP1L, LINC00499, ASB18, CACNB1,
LINC00595, TPRG1-AS1, RN7SL365P, HSPB8, MYBPC2, TRIM63, TPM1, SRL, ACTN2, CASQ1, FAM47E, SLC9A2, HCN1, LRRC56, CDHR5, TTN, KLHL31, LMOD3, SMTNL1, TTN-AS1, RPL3L, MYH8, KCNJ6, NNAT, GPD1,
TXLNB, IGSF5, ADPRHL1, RTL1, RRAGD, LINC00856, LRTM1, ADCY2, LDB3, MYH3, ONECUT2, C10orf71, IL20RA, ACTA1, ABRA
